Disease: mirror movements 3
Species: Drosophila melanogaster
Database: Alliance of Genome Resources disease annotations
Description: A congenital mirror movement disorder that has material basis in homozygous mutation in the DNAL4 gene on chromosome 22q13.
Identifier: DOID:0070639
Synonyms: MRMV3
Parent terms: is a autosomal recessive disease; is a congenital mirror movement disorder; is a Dyskinesias
Evidence codes: IEA electronic annotation

Associated genes (1):
- CG8407 (uncharacterized protein): implicated via orthology, IEA based on DNAL4 (Hsa)
